RNF146
Homo sapiens, miEAA, NPInter precursor

microRNAs (7):
hsa-mir-107, hsa-mir-150, hsa-mir-181c, hsa-mir-181d, hsa-mir-194-2, hsa-mir-24-1, hsa-mir-320a
